Gene list: carnitine
Species: Homo sapiens
Database: Harmonizome dataset GeneRIF Biological Term Annotations
Set type: biological term
Association: gene-biological term associations from literature-supported statements describing functions of genes
Measurement: association by literature curation

Genes (21):
- CPT1A (carnitine palmitoyltransferase 1A)
- CPT1B (carnitine palmitoyltransferase 1B)
- CPT1C (carnitine palmitoyltransferase 1C)
- CPT2 (carnitine palmitoyltransferase 2)
- CRAT (carnitine O-acetyltransferase)
- CROT (carnitine O-octanoyltransferase)
- GCDH (glutaryl-CoA dehydrogenase)
- HLCS (holocarboxylase synthetase)
- INSR (insulin receptor)
- LEPR (leptin receptor)
- PDZK1 (PDZ domain containing 1)
- PNPLA2 (patatin like domain 2, triacylglycerol lipase)
- PPARA (peroxisome proliferator activated receptor alpha)
- PPARG (peroxisome proliferator activated receptor gamma)
- SLC22A15 (solute carrier family 22 member 15)
- SLC22A16 (solute carrier family 22 member 16)
- SLC22A4 (solute carrier family 22 member 4)
- SLC22A5 (solute carrier family 22 member 5)
- SLC25A20 (solute carrier family 25 member 20)
- SUCLG1 (succinate-CoA ligase GDP/ADP-forming subunit alpha)
- TDP1 (tyrosyl-DNA phosphodiesterase 1)
